microRNA set: positive regulation of B cell proliferation
Species: Homo sapiens
Database: miEAA, miRPathDB GO Biological process mature

microRNAs (10):
hsa-miR-27a-5p, hsa-miR-582-5p, hsa-miR-503-3p, hsa-miR-21-5p, hsa-miR-451a, hsa-miR-224-5p, hsa-miR-184, hsa-miR-135a-5p, hsa-miR-145-5p, hsa-miR-503-5p
